# ZNF808 (zinc finger protein 808)

Organism: Homo sapiens
Source: ChEA3 tissue library, circulatory
Content: genes co-expressed with the factor in samples of this tissue

Co-expressed genes (300):
ARID2, KIAA0825, RABGAP1L, ZNF529, KANSL1L, EFCAB13, ZNF264, LRIG2, CHD9, DST, SHPRH, CLASP2, NBEAL1, CPLANE1, ZNF780B, MYO9A, SLC60A2, ZNF445, FBXL4, AC024560.3, UBR3, ZNF638, ZNF670-ZNF695, CAPS2, ZNF546,
ZNF471, PARGP1, ZNF141, RP11-701H24.9, ERVW-1, ZNF347, FAM135A, ZNF429, BAZ2B, RP11-453N18.1, ZFP14, STK33, AGO3, CCDC30, PCCA, SMG1P3, MTO1, UBN2, RDH16, INPP4B, ZNF280D, ZNF283, VPS13B, CCDC171, ZNF91,
MAGI2, CCDC125, POLR1HASP, GALR1, LNPEP, INO80D, KMT2C, AC008072.1, SMG1P1, DPY19L2P2, ZNF549, VPS13C, PDXDC2P, CTD-2554C21.2, PGBD2, HAPSTR1, ZNF44, PRDM5, RP11-504P24.3, DMXL1, TRAPPC3L, HIPK3, GPATCH2L, TIGD1, ZNF791,
HMBOX1, NDUFS1, ZNF788P, RP11-646I6.3, TBC1D32, RP4-728D4.3, ATAD2B, PTAR1, ZNF160, ZNF814, ARHGAP5, TEX9, ZC3H6, IGFL4, C4BPB, SYDE2, ZNF780A, ZNF37A, GADL1, ZNF667, AP3B2, NXNL2, BRWD1, SMAD2, ZNF765,
SLC13A4, CECR7, TDRD3, ZBTB37, DYRK1A, USP37, TBL1XR1, OLA1P3, SPATA6L, FGF13, UNC80, BLTP1, NHLRC2, ZNF154, AKR1B15, CCND2, ANKRD36C, POLK, TTC34, MKLN1, ASH1L, ZNF562, ALMS1, ZNF451, ZNF106,
CCDC144BP, USP34, CFLAR, SYNE1, GPR52, ZNF441, ANKLE1, TULP4, FAM47E, MED13, ZNF615, ACOT11, VPS13D, ZNF782, CYB5R5, PHIP, ZBTB44, USF3, RP11-274B21.1, ZNF586, RP11-124L9.1, ZNF776, ADGB, RP11-252A24.2, ZNF460,
UBR2, AL023806.1, PTPN4, N4BP2L2, EFCAB5, CEP192, C12orf76, ABCA5, ZNF235, JAK2, TET1, WDR7, TAC4, KIAA2012, MTRFR, POU5F2, TRPM7, CYB5R4, VNN3P, CHP2, NOPCHAP1, NBEA, CRLF3, FER, BEST3,
LPP, SMAD4, VCPIP1, BMS1P2, CDKL5, RASEF, OTULIN, ZNF83, ELF2, ZNF506, CHRNA2, CCDC122, MBD5, ERCC6L2, USP45, SCART1, SMG1, SPG11, RALGAPA1, ZNF680, KLF8, ADH4, C8orf34, ACSM2A, TMC2,
STARD9, BCO2, ZNF233, PPP5D1P, CERS6, CCDC144A, WTIP, PPM1A, B3GAT1, TPH2, PUS7L, RP11-33B1.1, SMG1P4, GOLGA2P5, POTEC, EPPIN, KLHL24, ZNF518A, GABPB2, RP11-455G16.1, UTS2B, ZNF611, MUC20, RPAP2, RBM12B,
DYNAP, EYS, PPIP5K2, SETMAR, RP11-9J18.1, HELB, CEP97, ZNF559, ANKRD36B, ZNF224, PCDHA4, TAS2R12P, MON2, SMIM8, DELEC1, ZNF292, CCDC83, CCDC148, ARHGEF9, RGSL1, RANBP17, ZNF480, NF1, CFL1P1, GAB1,
SOX5, CEP350, THADA, SSBP2, NIP7P3, LINC02898, KRT18P57, MLH3, TASOR, RNPC3, CLN5, TMEM14EP, ZNF587B, XRCC2, CTD-2311M21.2, FAM151B, DDHD1, ZNF470, DPY19L2P1, ZNF37BP, DLG2, AKAP9, SETX, DGKH, TAS2R13,
POU2F1, SPEF2, VPS8, RP11-308D16.2, CLK4, SERPINA10, TAOK1, CTD-2245F17.3, SNX13, MAK, PEX1, CFAP69, MPPED2, TPRXL, ATP10B, ZNF555, BMS1P1, SLC35A3, ZDHHC15, PPM1L, ZNF431, KCNV1, SFT2D2, NPHP3, ZYG11B
